Set: tank
Organism: Homo sapiens
Source: Harmonizome dataset GeneRIF Biological Term Annotations
Set type: biological term
Association: gene-biological term associations from literature-supported statements describing functions of genes
Measurement: association by literature curation
TRAF family member-associated NFKB activator. The TRAF (tumor necrosis factor receptor-associated factor) family of proteins associate with and transduce signals from members of the tumor necrosis factor receptor superfamily. The protein encoded by this gene is found in the cytoplasm and can bind to TRAF1, TRAF2, or TRAF3, thereby inhibiting TRAF function by sequestering the TRAFs in a latent state in the cytoplasm. For example, the protein encoded by this gene can block TRAF2 binding to LMP1, the Epstein-Barr virus transforming protein, and inhibit LMP1-mediated NF-kappa-B activation. Three alternatively spliced transcript variants encoding different isoforms have been found for this gene. [provided by RefSeq, Nov 2010] (NCBI Entrez Gene Database, 10010)

Genes (16):
- TAB3 (TGF-beta activated kinase 1 (MAP3K7) binding protein 3)
- PLK1 (polo like kinase 1)
- IKBKE (inhibitor of nuclear factor kappa B kinase subunit epsilon)
- OPTN (optineurin)
- TFG (trafficking from ER to golgi regulator)
- IRF3 (interferon regulatory factor 3)
- MARCHF5 (membrane associated ring-CH-type finger 5)
- CD40 (CD40 molecule)
- TBKBP1 (TBK1 binding protein 1)
- TANK (TRAF family member associated NFKB activator)
- TBK1 (TANK binding kinase 1)
- IKBKG (inhibitor of nuclear factor kappa B kinase regulatory subunit gamma)
- TRAF3 (TNF receptor associated factor 3)
- LTBR (lymphotoxin beta receptor)
- NFKB1 (nuclear factor kappa B subunit 1)
- IFNB1 (interferon beta 1)
